Relations of Homo sapiens KDM4A in curated interaction databases, through Pathway Commons

KDM4A interacts with ABHD5 (IntAct/BioGRID) [PMID 28514442]; AFAP1L1 (BioGRID) [PMID 33961781]; AR (BioGRID) [PMID 17555712]; ARG1 (IntAct/BioGRID) [PMID 24981860]; CACYBP (IntAct) [PMID 23871696]; CAPZA1 (BioGRID) [PMID 26344197]; CCL19 (BioGRID) [PMID 33961781]; CCL22 (IntAct/BioGRID) [PMID 28514442, 33961781]; CDK1 (IntAct) [PMID 23871696]; CHAF1B (BioGRID) [PMID 33961781]; CHTOP (IntAct/BioGRID) [PMID 24981860]; CSTA (IntAct/BioGRID) [PMID 24981860]; CUL1 (IntAct/BioGRID) [PMID 21757720, 23871696]; DCD (IntAct/BioGRID) [PMID 24981860]; DDB1 (IntAct) [PMID 23871696]; DDX24 (BioGRID) [PMID 35864588]; DISC1 (IntAct) [PMID 31413325]; DNAJA3 (IntAct) [PMID 23871696]; DUT (IntAct) [PMID 23871696]; DUX4L8 (BioGRID) [PMID 33961781]; EPHB2 (BioGRID) [PMID 26344197]; ERG (IntAct) [PMID 27109047]; FBXL4 (BioGRID) [PMID 21757720]; FBXO22 (BioGRID) [PMID 31138683]; H2AZ1 (BioGRID) [PMID 35271311].
KDM4A interacts with H3-3A (BioGRID) [PMID 21931800, 36089195]; H3-3B (BioGRID) [PMID 21931800, 36089195]; H3-4 (IntAct) [PMID 17567753]; H3C1 (IntAct/BioGRID) [PMID 16415788, 16601153, 16603238, 16732292, 34269483]; H3C10 (IntAct/BioGRID) [PMID 16415788, 16601153, 16603238, 16732292, 34269483]; H3C11 (IntAct/BioGRID) [PMID 16415788, 16601153, 16603238, 16732292, 34269483]; H3C12 (IntAct/BioGRID) [PMID 16415788, 16601153, 16603238, 16732292, 34269483]; H3C13 (IntAct) [PMID 23219879]; H3C14 (IntAct) [PMID 23219879]; H3C15 (IntAct) [PMID 23219879]; H3C2 (IntAct/BioGRID) [PMID 16415788, 16601153, 16603238, 16732292, 34269483]; H3C3 (IntAct/BioGRID) [PMID 16415788, 16601153, 16603238, 16732292, 34269483]; H3C4 (IntAct/BioGRID) [PMID 16415788, 16601153, 16603238, 16732292, 34269483]; H3C6 (IntAct/BioGRID) [PMID 16415788, 16601153, 16603238, 16732292, 34269483]; H3C7 (IntAct/BioGRID) [PMID 16415788, 16601153, 16603238, 16732292, 34269483]; H3C8 (IntAct/BioGRID) [PMID 16415788, 16601153, 16603238, 16732292, 34269483]; H4C1 (IntAct/BioGRID) [PMID 16415788, 17190600, 22373579]; H4C11 (IntAct/BioGRID) [PMID 16415788, 17190600, 22373579]; H4C12 (IntAct/BioGRID) [PMID 16415788, 17190600, 22373579]; H4C13 (IntAct/BioGRID) [PMID 16415788, 17190600, 22373579]; H4C14 (IntAct/BioGRID) [PMID 16415788, 17190600, 22373579]; H4C15 (IntAct/BioGRID) [PMID 16415788, 17190600, 22373579]; H4C16 (IntAct/BioGRID) [PMID 16415788, 17190600, 22373579]; H4C2 (IntAct/BioGRID) [PMID 16415788, 17190600, 22373579]; H4C3 (IntAct/BioGRID) [PMID 16415788, 17190600, 22373579].
KDM4A interacts with H4C4 (IntAct/BioGRID) [PMID 16415788, 17190600, 22373579]; H4C5 (IntAct/BioGRID) [PMID 16415788, 17190600, 22373579]; H4C6 (IntAct/BioGRID) [PMID 16415788, 17190600, 22373579]; H4C8 (IntAct/BioGRID) [PMID 16415788, 17190600, 22373579]; H4C9 (IntAct/BioGRID) [PMID 16415788, 17190600, 22373579]; HDAC1 (BioGRID) [PMID 15927959]; HDAC3 (BioGRID) [PMID 15927959]; HNRNPH1 (BioGRID) [PMID 26760575]; HUWE1 (IntAct) [PMID 23871696]; KDM4B (IntAct/BioGRID) [PMID 28514442, 33961781]; KDM4C (BioGRID) [PMID 17207460]; KDM5B (IntAct/BioGRID) [PMID 24981860]; MCM2 (IntAct) [PMID 23871696]; MCM3 (IntAct) [PMID 23871696]; MCM4 (IntAct) [PMID 23871696]; MCM5 (IntAct) [PMID 23871696]; MCM7 (IntAct) [PMID 23871696]; MOV10 (BioGRID) [PMID 22658674]; MYL12B (IntAct/BioGRID) [PMID 24981860]; NCOR1 (BioGRID) [PMID 14527417, 16024779]; NXF1 (BioGRID) [PMID 22658674]; PIPSL (IntAct/BioGRID) [PMID 24981860]; PLPBP (IntAct/BioGRID) [PMID 24981860]; POC1B (IntAct/BioGRID) [PMID 24981860]; POLA1 (IntAct) [PMID 23871696].
KDM4A interacts with POLD1 (IntAct) [PMID 23871696]; POLDIP3 (IntAct/BioGRID) [PMID 24981860]; POLE (IntAct) [PMID 23871696]; PRDX3 (IntAct/BioGRID) [PMID 24981860]; PRKN (BioGRID) [PMID 35256949]; RB1 (BioGRID) [PMID 15927959]; RFC2 (IntAct) [PMID 23871696]; RFC4 (IntAct) [PMID 23871696]; RFC5 (IntAct) [PMID 23871696]; RNF168 (BioGRID) [PMID 22373579]; RNF8 (BioGRID) [PMID 22373579]; RSPH1 (IntAct) [PMID 35914814]; S100A9 (IntAct/BioGRID) [PMID 24981860]; SNRPD2 (IntAct/BioGRID) [PMID 24981860]; SPRR1B (IntAct/BioGRID) [PMID 24981860]; SRSF1 (IntAct/BioGRID) [PMID 24981860]; SSBP1 (IntAct) [PMID 23871696]; STK11 (IntAct/BioGRID) [PMID 28514442, 33961781]; STK4 (IntAct/BioGRID) [PMID 24981860]; TNIK (IntAct) [PMID 31413325]; TOP3B (BioGRID) [PMID 33961781]; TP53 (IntAct/BioGRID) [PMID 23871696, 33462212]; TRA2B (IntAct/BioGRID) [PMID 24981860]; TRIM67 (BioGRID) [PMID 36215168]; TRRAP (IntAct) [PMID 23871696].
KDM4A interacts with TUBA1B (IntAct/BioGRID) [PMID 24981860]; UPF1 (IntAct) [PMID 23871696]; USP14 (BioGRID) [PMID 34759344]; VIRMA (BioGRID) [PMID 29507755]; WAS (BioGRID) [PMID 20574068]; WDR48 (IntAct/BioGRID) [PMID 19615732]; WRNIP1 (IntAct) [PMID 23871696]; ZNF131 (BioGRID) [PMID 26841866]; ZNF414 (IntAct/BioGRID) [PMID 28514442, 33961781].
KDM4A is in a complex with CORO2A (CORUM) [PMID 14527417]; GPS2 (CORUM) [PMID 14527417]; HDAC3 (CORUM) [PMID 14527417]; KIF11 (CORUM) [PMID 14527417]; NCOR1 (CORUM) [PMID 14527417]; TBL1X (CORUM) [PMID 14527417]; TBL1XR1 (CORUM) [PMID 14527417]; TRIM33 (CORUM) [PMID 14527417]; ZBTB33 (CORUM) [PMID 14527417].